Organism: Mus musculus
Source: Gene Ontology annotations
Aspect: biological process
Evidence codes: IBA biological aspect of ancestor; IEA electronic annotation; IMP mutant phenotype; ISO sequence orthology

Genes annotated directly (4):
- Erbb3 (erb-b2 receptor tyrosine kinase 3): acts upstream of or within, IMP (results in development of cranial ganglion) PMID:9338783
- Chd7 (chromodomain helicase DNA binding protein 7): involved in, IBA; IEA; ISO
- Ephb1 (Eph receptor B1): acts upstream of or within, IMP PMID:12971893
- Slc1a3 (solute carrier family 1 (glial high affinity glutamate transporter), member 3): acts upstream of or within, IMP (results in development of cerebellum) PMID:9753165

Further genes annotated to more specific terms (57):
- Ackr3 (atypical chemokine receptor 3)
- Adarb1 (adenosine deaminase, RNA-specific, B1)
- Atoh7 (atonal bHLH transcription factor 7)
- Atp8b1 (ATPase, class I, type 8B, member 1)
- Chrnb2 (cholinergic receptor nicotinic beta 2 subunit)
- Cited2 (Cbp/p300-interacting transactivator, with Glu/Asp-rich carboxy-terminal domain, 2)
- Cngb1 (cyclic nucleotide gated channel beta 1)
- Ctnnb1 (catenin beta 1)
- Dmd (dystrophin, muscular dystrophy)
- Drgx (dorsal root ganglia homeobox)
- Egr2 (early growth response 2)
- Ephb2 (Eph receptor B2)
- Ext1 (exostosin glycosyltransferase 1)
- Gli3 (GLI-Kruppel family member GLI3)
- Hes1 (hes family bHLH transcription factor 1)
- Hes3 (hes family bHLH transcription factor 3)
- Hoxa1 (homeobox A1)
- Hoxa3 (homeobox A3)
- Hoxb1 (homeobox B1)
- Hoxb2 (homeobox B2)
- Hoxb3 (homeobox B3)
- Hoxd3 (homeobox D3)
- Isl1 (ISL1 transcription factor, LIM/homeodomain)
- Kcna2 (potassium voltage-gated channel, shaker-related subfamily, member 2)
- Kcnc1 (potassium voltage gated channel, Shaw-related subfamily, member 1)
- Lpar1 (lysophosphatidic acid receptor 1)
- Mafb (MAF bZIP transcription factor B)
- Nav2 (neuron navigator 2)
- Ndp (Norrie disease (pseudoglioma) (human))
- Neurog1 (neurogenin 1)
- Npr2 (natriuretic peptide receptor 2)
- Nrp1 (neuropilin 1)
- Nrp2 (neuropilin 2)
- Ntrk1 (neurotrophic tyrosine kinase, receptor, type 1)
- Pax2 (paired box 2)
- Phox2a (paired-like homeobox 2a)
- Phox2b (paired-like homeobox 2b)
- Plxna1 (plexin A1)
- Plxna3 (plexin A3)
- Plxna4 (plexin A4)
- Pou4f1 (POU domain, class 4, transcription factor 1)
- Pou4f3 (POU domain, class 4, transcription factor 3)
- Rpl24 (ribosomal protein L24)
- Sall1 (spalt like transcription factor 1)
- Sema3a (sema domain, immunoglobulin domain (Ig), short basic domain, secreted, (semaphorin) 3A)
- Sema3f (sema domain, immunoglobulin domain (Ig), short basic domain, secreted, (semaphorin) 3F)
- Six1 (sine oculis-related homeobox 1)
- Six4 (sine oculis-related homeobox 4)
- Slc24a4 (solute carrier family 24 (sodium/potassium/calcium exchanger), member 4)
- Slc25a46 (solute carrier family 25, member 46)
- Slc38a8 (solute carrier family 38, member 8)
- Slitrk6 (SLIT and NTRK-like family, member 6)
- Tbx1 (T-box 1)
- Tcirg1 (T cell, immune regulator 1, ATPase, H+ transporting, lysosomal V0 protein A3)
- Tfap2a (transcription factor AP-2, alpha)
- Tifab (TRAF-interacting protein with forkhead-associated domain, family member B)
- Tmem126a (transmembrane protein 126A)

GO term: cranial nerve development
The process whose specific outcome is the progression of the cranial nerves over time, from its formation to the mature structure. The cranial nerves are composed of twelve pairs of nerves that emanate from the nervous tissue of the hindbrain. These nerves are sensory, motor, or mixed in nature, and provide the motor and general sensory innervation of the head, neck and viscera. They mediate vision, hearing, olfaction and taste and carry the parasympathetic innervation of the autonomic ganglia that control visceral functions.
Identifier: GO:0021545
Parent terms: is a nerve development
Child terms with annotated genes: olfactory nerve development (8); optic nerve development (17); oculomotor nerve development (5); trochlear nerve development (3); trigeminal nerve development (11); abducens nerve development (2); facial nerve development (12); vestibulocochlear nerve development (10); glossopharyngeal nerve development (5); vagus nerve development (3); hypoglossal nerve development (1); cranial nerve morphogenesis (31); cranial nerve maturation (3); lateral line nerve development (1); cranial ganglion development (6)
